Organism: Mus musculus
Source: miEAA, GO Annotations indirect mature

microRNAs (10):
- mmu-miR-139-5p
- mmu-miR-142a-3p
- mmu-miR-188-5p
- mmu-miR-3471
- mmu-miR-3961
- mmu-miR-3968
- mmu-miR-448-5p
- mmu-miR-5112
- mmu-miR-582-3p
- mmu-miR-694

microRNA set: ketosteroid monooxygenase activity (GO:0047086)
